Leukotriene A-4 hydrolase (LTA4H)
Therapeutic Target Database, successful target

Gene: LTA4H
Synonyms: Leukotriene A4 hydrolase; Leukotriene A(4)Leukotriene A-4 hydrolase hydrolase; Leukotriene A(4) hydrolase; LTA4; LTA-H; LTA-4hydrolase; LTA-4 hydrolase
Class: Ether bond hydrolase
EC number: EC 3.3.2.6
Function: Has also aminopeptidase activity. Epoxide hydrolase that catalyzes the final step in the biosynthesis of the proinflammatory mediator leukotriene B4.

Drugs by highest clinical status
Approved: Bestatin (inhibitor)
Phase 2: LYS006
Phase 1: Acebilustat (inhibitor)
Discontinued in Phase 2: DG051 (inhibitor)
Investigative: N5-[4-(3-methylphenoxy)phenyl]-L-glutamamide (inhibitor); (R)-2-((4-phenoxyphenoxy)methyl)piperidine (inhibitor); (R/S)-2-((4-phenoxyphenoxy)methyl)piperidine (inhibitor); 5-[2-(4-hydroxyphenyl)ethyl]benzene-1,3-diol (inhibitor); 5-[2-(1H-pyrrol-1-yl)ethoxy]-1H-indole (inhibitor); 4-(4-butoxyphenoxy)phenol (inhibitor); (R)-N-benzyl-4-(pyrrolidin-2-ylmethoxy)aniline (inhibitor); N5-[4-(3-Phenylpropoxy)phenyl]-L-glutamine (inhibitor); N5-[(4-Phenoxy)-3-pyridyl]-L-glutamamide (inhibitor); 2-[4-(2-Azepan-1-ylethoxy)phenoxy]benzooxazole (inhibitor); SA-6541 (inhibitor); N5-[4-(Phenylmethoxy)phenyl]-L-glutamamide (inhibitor); N1-[4-(Phenylmethoxy)phenyl]-D-glutamine (inhibitor); N4-[4-(Phenylmethoxy)phenyl]-L-aspartamine (inhibitor); (S)-2-((4-phenoxyphenoxy)methyl)piperidine (inhibitor); 2-Amino-N-[4-(phenylmethoxy)phenyl]-acetamide (inhibitor); (R)-2-(4-Benzylphenoxymethyl)pyrrolidine (inhibitor); N5-[4-(2-methylphenoxy)phenyl]-L-glutamamide (inhibitor); 1-(pentyloxy)-4-phenoxybenzene (inhibitor); 1-butoxy-4-phenoxybenzene (inhibitor); (R/S)-2-((4-benzylphenoxy)methyl)piperidine (inhibitor); N5-[4-(Phenylmethoxy)phenyl]-L-glutamine (inhibitor); 2-[4-(2-Azepan-1-ylethoxy)phenoxy]benzothiazole (inhibitor); N5-[4-(1H-pyrrol-1-yl)phenyl]-L-glutamamide (inhibitor); 1-[4-(Benzothiazol-2-yloxy)benzyl]piperidin-4-ol (inhibitor); 4-amino-N-[4-(benzyloxy)phenyl]butanamide (inhibitor); N5-(4-Phenoxyphenyl)-L-glutamine (inhibitor); 2-[4-(2-Morpholin-4-ylethoxy)phenoxy]benzooxazole (inhibitor); N-methyl-1-(2-thiophen-2-ylphenyl)methanamine (inhibitor); N6-[4-(4-methylphenoxy)phenyl]-L-homoglutamine (inhibitor); N5-[4-(4-(3-Furyl)phenoxy)phenyl]-L-glutamamide (inhibitor); (R)-2-((4-benzylphenoxy)methyl)piperidine (inhibitor); N5-[4-(2-Oxo-3-phenylpropoxy)phenyl]-L-glutamine (inhibitor); N-(pyridin-3-ylmethyl)aniline (inhibitor); N5-[4-(4-methylphenoxy)phenyl]-L-glutamamide (inhibitor); (R/S)-2-((4-benzylphenoxy)methyl)piperazine (inhibitor); N1-[4-(Phenylmethoxy)phenyl]-L-glutamine (inhibitor); (4-(thiophen-2-yl)phenyl)methanamine (inhibitor); 4-(4-(pentyloxy)phenoxy)phenol (inhibitor); (4-fluorophenyl)(pyridin-4-yl)methanone (inhibitor); N1-[4-(Phenylmethoxy)phenyl]-L-aspartamine (inhibitor); 4S-4,5-Diamino-N-(4-phenoxyphenyl)pentanamide (inhibitor); N5-[4-(2-phenylethoxy)phenyl]-L-glutamine (inhibitor); 1-[4-(4-Iodophenoxy)phenyl]piperazine (inhibitor); 2-(4-Piperidin-1-ylmethylphenoxy)benzothiazole (inhibitor); 1-(2,2'-bithiophen-5-yl)methanamine (inhibitor); 8(S)-amino-2(R)-methyl-7-oxononanoic acid (inhibitor); N5-[4-(Phenylmethoxy)phenyl]-D-glutamine (inhibitor); N1-[4-(Phenylmethoxy)phenyl]-D-aspartamine (inhibitor); N5-[4-Benzylphenyl]-L-glutamamide (inhibitor); 1-(4-Phenoxyphenyl)piperazine (inhibitor); 4-[2-(4-Benzylphenoxy)ethyl]pyridine (inhibitor); 2-(4-benzylphenoxy)ethanamine (inhibitor); 4-(4-propoxyphenoxy)phenol (inhibitor); N5-[4-(N-Phenylamino)phenyl]-L-glutamine (inhibitor); 4-(2-amino-1,3-thiazol-4-yl)phenol (inhibitor); 2-(4-phenoxyphenoxy)ethanamine (inhibitor); 3-(Benzyloxy)Pyridin-2-Amine (inhibitor); 2-(7-(benzyloxy)-1H-indol-3-yl)ethanamine (inhibitor); 2-[4-(2-Piperidin-1-ylethyl)phenoxy]benzothiazole (inhibitor)
Investigative: JNJ-10392980 (inhibitor); Acetate Ion (inhibitor)
